Organism: Candida parapsilosis CDC317
Source: Gene Ontology annotations
Aspect: biological process
Evidence codes: IEA electronic annotation

Genes annotated directly (1):
- DNA2 (bifunctional ATP-dependent DNA helicase/ssDNA endodeoxyribonuclease): acts upstream of or within, IEA

GO term: response to intra-S DNA damage checkpoint signaling
A process that occurs in response to signals generated as a result of intra-S DNA damage checkpoint signaling.
Identifier: GO:0072429
Synonyms: intra-S DNA damage checkpoint effector process; response to signal involved in intra-S DNA damage checkpoint
Parent terms: is a response to DNA damage checkpoint signaling
